Organism: Mus musculus
Source: Enrichr library miRTarBase 2017
Set type: experimentally supported targets of a microRNA
Resource: http://mirtarbase.mbc.nctu.edu.tw/

Genes (207):
Abca6 Acr Adam9 Adamts9 Ado Akap7 Alg6 Appl1 Arhgef11 Arid4b Arl15 Arl8a Armc2 Atf7 Atp8b1 B3gnt2 Bcas1 Bltp3b Bmper Btnl9 C16ORF52 C1ORF74 C8ORF48 Cacnb2 Casz1
Ccdc138 Ccdc169 Ccdc82 Cd200r1 Cdc14a Cdk19 Cdk7 Cecr2 Cenpl Cfap68 Chic1 Cnr1 Col24a1 Cox15 Csrnp3 Cxcl5 Cysltr1 Dcdc2a Ddit4l Dennd4a Dennd4b Dipk1c Dmtn Dnm3 Dph6
Drp2 Ehhadh Eif2s1 En2 Evi2b Ezr Fam169a Fbxl14 Fbxl17 Fech Fhip2b Fndc1 Foxq1 Fzd3 Fzd5 Gabra2 Gfod1 Gimap1 Glra2 Gnb4 Golt1a Gpr85 Gprasp3 Gramd1c Grb2
Gse1 Gsk3b Gskip Gtpbp2 H1f3 Hecw1 Hivep3 Iars2 Id2 Igfbpl1 Il17ra Il5ra Ints12 Ints6 Ints8 KIAA1143 Kif24 Lekr1 Lemd3 Lonrf1 Loxl3 Lrrc71 Luc7l2 Ly96 Maf
Mbd4 Mcam Mecp2 Mfsd2b Mga Mkx Mllt3 Mtf1 Mtfr2 Myf5 Myt1l Nbeal1 Nceh1 Nck2 Nedd4l Neu4 Nfatc2 Nfe2l1 Nfkbia Nol4 Tec Nufip2 Oas3 Or52n4 Or5ap2
Osbp2 Padi2 Pappa Paxbp1 Pgm2l1 Pias1 Pik3r1 Pirb Pitpnb Pkib Plag1 Pofut1 Ppm1k Prdm16 Prkaa1 Prkca Prkcb Prkcd Prrx1 Ptp4a1 Ptprk Ptprr Rabgap1 Rad23a Rad51d
Rai1 Rasa2 Rasal2 Rassf5 Rbm47 Rock2 Scoc Septin8 Slc11a2 Slc22a15 Slc35a3 Slc8a1 Snx27 Sox14 Spry1 Srgap3 Stard8 Stat1 Stxbp6 Tacr2 Tbc1d24 Tctn3 Tent5a Tfap2b Tfcp2l1
Thnsl1 Tigd5 Tmc7 Tmem161b Tmem200a Tmem236 TPTE2 Trak2 Trhr Trim5 Trmt11 Tspan12 Ttc7 Tubb4a Ubn2 UGT2B7 Usp29 Vps26a Ybey Ypel2 Ythdc2 Zbtb6 Zbtb7b Zfhx3 Zfp365
Zfp516 Zfp518b Zfp608 ZNF169 ZNF267 ZNF669 ZNF839

Gene list: mmu-miR-669f-3p
